Kinase: DAPK2 (death associated protein kinase 2)
Organism: Homo sapiens
Source: KEA3, BioGRID 2021 library
Content: binding partners from BioGRID

Interacting proteins (13):
APP, ATG5, CCDC91, CIT, DAPK2, ECT2, FAM9B, KLC3, LLGL2, RACGAP1, TP73, TUBGCP5, VDAC2
